STK3 IDG kinase ARCHS4 coexpression
Homo sapiens, Enrichr library ARCHS4 IDG Coexp

Set type: genes whose expression correlates most with the named gene across public RNA-seq samples
Resource: http://amp.pharm.mssm.edu/archs4

Genes (299):
SEPTIN7P2, HTN3, SLC27A5, TCAF2, CFAP97D1, GSG1, HLA-L, KCTD19, SCNN1D, ZC3H6, OR11A1, CRYBB2P1, TFPI, KIR3DX1, IGFL4, TRAPPC3L, ALPK1, CYP46A1, POTEC, RP11-536C10.3, HLA-DQA1, CAPS2, HTRA4, GYG2P1, CYB5R4,
ZNF621, GNRHR2, ANKRD20A19P, UGGT2, ERVW-1, PATE4, CCDC144A, TMEM45A, BCLAF3, INTU, LRRC74B, GTF2IRD2, SULT1B1, RAD51D, HYKK, KCNK6, OLA1P3, ASB3, ALG11, TIGD1, HERC2P5, CFAP54, ATP9B, GRAMD4P3, WTIP,
SCLY, GLIPR1L2, KCNV1, GPR137C, SSTR2, CSTPP1, CYSLTR1, CNKSR3, STK33, LUC7L, ODF2L, HCAR1, VPS13B, CATSPERG, ARHGAP28, RP11-638I2.10, TMEM182, CCDC90B, AL023806.1, TTC7B, RP11-169L17.3, FCRL5, GSTO2, RP4-539M6.19, FBXO15,
PPP5D1P, SLFN12L, ANKRD20A3P, LHFPL5, FRK, EPPIN, TLCD2, ORC4, AC156455.2, ATXN3, HNRNPA1P54, CMSS1, PAAF1, BAZ2B, SLC9A4, ZNF37A, ZNF519, UTS2B, WHAMMP3, PDP2, AKR1B15, RNFT2, TTC34, SRD5A1, CTD-2554C21.2,
ZNHIT1, SFT2D2, CFAP69, EFCAB5, LCLAT1, KIF6, ROCK1P1, CTD-3018O17.5, DCDC1, EFCAB3, RP11-526A4.1, CCDC122, BTBD19, HTN1, CCDC30, EFCAB12, PEAK1, HELB, SHC4, TMEM213, RP11-484L7.2, PGBD4, XPNPEP3, BLOC1S6, GFOD2,
ZNF445, FAM241A, TSLIG3C, ZNF506, MOSPD2, MROH7, PRDM5, PGM5P2, RP11-574M7.1, UNC80, RP11-749H20.3, FOXD4L5, CA5A, MTRFR, TMEM212, CCDC169, ZSCAN30, ZNF26, CDKL5, ZNF333, ZNF471, HNRNPA1P40, ALG14, LINC02898, FTO,
AP002962.1, RP11-814E24.1, SLC35E3, PRDM7, ACKR2, KIAA1328, ZDHHC15, INO80C, MYLK3, ZNF667, MAB21L3, RP11-47I22.4, KIAA2012, RP11-124L9.2, RP1L1, LDHAL6CP, RPAP2, SLC14A2, TCTN1, RP1-274L7.4, ASTN2, RIMS2, RP11-10O17.1, WDPCP, ATP10B,
REXO1L1P, CYP3A5, B4GALNT2, GALR1, ZNF771, SBSPON, NEDD4, GTF2IP7, SHISA9, ACOT11, SUZ12P1, RHOT1P1, EMX2, RP5-1000K24.2, PCDHA4, CTD-2568A17.1, C4orf36, DYNAP, RP11-646I6.3, OPRM1, SGK3, WFDC1, XKR9, C2orf81, CTD-2206N4.4,
ZNF37BP, MCF2L2, NME7, ANKRD36BP2, MORC4, RASEF, FOXL2NB, SPTLC3, ASB4, RP1-76C18.1, RP5-1063M23.3, CLN5, NOPCHAP1, SPATA21, PCDHB1, OTUD7B, GAL3ST3, PLEKHA5, FAM221A, ZC3H11D, PKD1L2, POU5F2, ZNF233, ARL17B, ZNF280D,
PPIAL4G, LRMDA, EFCAB6, FAM228B, CFAP92, PUS7L, TOGARAM2, MIPOL1, NECTIN4-AS1, CNTNAP3B, RP11-455G16.1, RP11-74M13.4, TMC2, ZNF562, GADL1, XRCC2, SPRED3, TPH2, TEX9, C2orf92, SLC22A9, RP11-170N16.1, SPATA6L, ADGRD2, DELEC1,
ABCA9, HLA-V, FGGY, NPFFR1, TMEM192, EPB41L4A, ZNF793, NPAP1, C12orf76, PCSK5, KCNB1, RP11-153M7.3, RILPL1, RP11-307A17.2, OR51B6, KCNE4, FAM47E, ADAMTSL3, C2CD3, FGF13, ZNF670-ZNF695, ANKLE1, C12orf60, AC008565.1, ZNF713,
CEP43, SPATA17, CDKL4, KCNJ5, KYNU, KLF8, AC073065.3, ADAM32, USP8, SYT15, FSIP2, ZBTB8B, SZT2, NXNL2, KDM5A, SPINK9, CCDC125, TEX35, CTD-2311M21.2, CYB5R5, PARP15, AC093698.1, RPL3P4, AC008072.1
